Organism: Homo sapiens
Source: Harmonizome dataset GeneRIF Biological Term Annotations
Set type: biological term
Association: gene-biological term associations from literature-supported statements describing functions of genes
Measurement: association by literature curation

Genes (683):
HIF1A, FLT1, CCK, LIF, POU5F1P4, RXRA, MIR126, HDC, COL6A1, BCL2L1, COL4A5, IL20, ITGA5, CD44, TNFSF11, TOP1, VEGFA, CD274, PTK2, IL19, AICDA, IRGM, SH2D1B, NHEJ1, SLC6A4,
MIR183, DOK1, SAA1, ITGB5, SPINK6, VIP, AGTR1, CD27, KLRG1, PIBF1, SH2D1A, IL12B, RUNX3, CSN3, SERPINF1, IL4, NFKB1, LPL, DEK, FHL2, VWF, IFNA1, PPARA, ABCA1, CTC1,
CD47, CCRL2, ITGA6, ITGB6, EDN3, TRB, HSP90AB1, SERPINA2, CXCR5, CETP, TAS2R38, CHRNB2, HACE1, PCBP1, MYD88, EGR1, DRD3, KPNB1, MGP, MYOCD, FLG2, GCNT1, MYC, NLRP3, PLAU,
MIR20A, ESR1, MSH6, EZH2, HLA-E, GSTM2, MSTN, LCP2, IAPP, MDK, CMPK1, HPR, KIR2DS4, KIR2DS2, SFTPA1, CD58, TP53, IFNG, HP, TAS1R3, GZMM, LST1, LILRB2, IKBKB, EGLN1,
A3GALT2, FOSL2, KIR2DL3, ADGRG1, MAP2K3, TCF7, PPARD, KLRK1, TYROBP, ADAMTS13, PVR, STX11, LGALS3BP, GRP, PRKCZ, MUC1, CXCR6, LEF1, PKLR, CXCR2, THRB, MCPH1, TYMS, BDKRB2, PVALB,
CRHR2, GZMH, CYP27A1, BST2, TAPBP, GPT, CCL26, KIR3DL2, NME1, ITGB3, CNTFR, HBA1, CDH1, OPRM1, CCND1, CD1A, ALOX12, CD244, PGK1, CYB5R4, ADAMTS4, S100A9, TRPM8, ERG, NFE2L2,
MAPK14, GYPA, AQP4, NEWENTRY, TRDV2, CCL25, HTR2C, TERF2, SLAMF7, KIT, TNFRSF11A, SLC45A3, ZBTB16, EGF, FRZB, CEBPB, APOBEC3H, PAEP, CGA, BRCA2, ABCC1, GZMA, ABCC10, CCL2, AMHR2,
CCR6, CTSK, TNR, SHBG, KPNA2, PF4, BRCA1, SLC4A1, SP1, TBX5, CYP17A1, KIR3DL1, VAV1, GLRA1, CD86, CD96, FLG, NR1H4, CD247, FMR1, CCL23, B2M, TAS2R50, DOCK8, CEACAM5,
ADAM10, UNC13D, FAS, EGFL7, SMAD3, DKK1, PROCR, PRF1, IL17F, ULBP2, KIR2DS1, HTR1A, FAAH, HNF1A, SIGLEC9, IL17RB, GLP1R, PI3, HSF1, IL12A, MIR145, HSPA4, CD300A, KRAS, TNFSF4,
MAP3K2, PLG, ADRB2, CYBA, BOK, SLAMF6, PDCD2L, FCGR3A, KLK12, CRISPLD2, AAAS, IL18BP, MUC16, CAP1, CFLAR, FASLG, ADAR, EPHA2, ELANE, IL2RG, TNFAIP3, IL18, IL6, CD74, AS3MT,
HAS2, B3GAT1, CX3CL1, ALOX15, MIR181A2, KIR2DS3, EDN2, MTHFR, TLR2, AGA, ANGPT1, JAK3, GNB3, ITGA1, PROS1, NAB2, TAS2R14, MMP7, IKBKG, CEACAM1, POLA1, TRPA1, IL6ST, LCT, IFITM1,
CLCA2, TERC, GZMB, CD300C, SAMHD1, KDM1A, APOB, TRNT1, MICA, ADAM33, CRH, IL9, ARF1, KLK3, CCR1, ALOXE3, CD1D, LAT, FCER1G, TNFRSF11B, NCR1, GSTZ1, STAT5B, IL37, DMD,
PIP5K1A, MSN, CD48, PDCD4, CCL5, FPR2, TRGV9, CFH, SRC, PAH, GNLY, PMS1, NCR3LG1, ADAM17, MPL, LYST, TLR4, HAVCR1, TGFB1, MLH1, MAPK3, MIR17, CD40, EGFR, PMEL,
CREB1, ADIPOQ, CRHR1, GBA1, HSPA1A, LILRB4, DEFB4A, LEPR, NOD1, SFRP1, RAE1, TNFRSF9, PRKCD, SPP1, TLR3, KISS1, LAT2, OXTR, SLAMF1, SIGLEC8, TIMP1, IL17D, LILRA3, HLA-B, BIRC7,
EDN1, SMN1, RPS17, HCST, TNFSF18, IDH1, DOK2, ALDH1A3, PCSK9, EPAS1, PROZ, SERPINE1, STXBP2, SLC11A1, CD226, CHRM3, CYP1A2, PRTN3, CCL3, CCR5, CD1B, SPX, STMN1, LDLR, ACKR1,
APOL1, JAK2, TNFRSF1B, POLR2A, KIR2DS5, ETS1, ACE, ULBP1, CYP1B1, TLR9, SH3BP2, PIK3CA, TRG, IL2RA, NR3C1, IFNB1, SREBF1, NCAM1, CR2, GOT1, CALR, CD40LG, RARRES2, GCG, MMP9,
KLRA1P, THBS1, F3, GSK3B, TSC2, NCR2, IL10, HIF1AN, TOX, MKI67, HLA-C, FGB, HSPA5, LAMA5, NOD2, PLCB1, CD276, IKZF2, PLCG1, MIR146A, HLA-G, CLEC2D, A1CF, PDCD2, PIP5K1C,
BDNF, LEP, ANGPT2, HGF, TNFSF15, CD2, TP53BP2, IGF1, RAD51, ESR2, TBX21, IL32, KLRD1, MICB, NCR3, CCN1, PDYN, HLA-A, SOX9, ADGRE5, WRAP53, CYP19A1, IDO1, TNFSF10, TRAV24,
SDC1, IL27RA, F2, GMNN, KMT2E, ITGA4, LCAT, ITGA2, RPA1, PTBP1, GZMK, GSTA1, JAK1, POLL, GSTM1, OLR1, OCLN, VDR, GALR3, RNASEL, PARP1, PIN1, KLRC1, GALR2, ITPA,
STN1, VEGFC, FCGR2A, CD55, PSCA, ERBB3, GREM1, JUN, P2RY11, HAVCR2, SCARB1, IL18R1, CDKN1A, TINF2, FLT3LG, MME, LILRB1, NGF, PPARGC1A, SERPINC1, LGALS3, WAS, RPS6KA3, APP, HNF4A,
TSC1, STAT5A, TLR5, TERT, KIR2DL4, TARDBP, TXNIP, IL17A, PLA2G7, IL12RB1, MAPT, ADA, STAT3, PLAUR, SMARCAL1, KCNN4, MC1R, FOXP3, THRA, KIR3DS1, ERAP1, CD7, CORT, TTR, ITGAX,
IL2, SLC24A5, F2R, SFTPC, CD80, PRLR, PPARG, MAPK1, AR, CCR4, AMH, CD160, CNR2, CCR2, IL15RA, GMDS, TNFRSF1A, CASR, CCR9, CXCR3, SOCS1, XRCC1, PRDM1, CTSC, CXCL8,
KLK13, IL27, DEFB103B, CD69, IL18RAP, ERBB2, IL15, CX3CR1, GATA1, MMP1, CAMP, CD4, TLR7, KLRC2, PIGA, H2AX, MRC1, FUT4, CSF2, TIMP3, ULBP3, EPHX2, SIRPA, POU5F1, CYP1A1,
GSTT1, IFN1@, MIF, MPO, NT5C1A, PLA2G6, MAFB, FSHR, IL22, SEMA4D, CISD1, GATA2, ITGB1, LTA, VHL, BCL2L11, RUNX1, SALL2, TCP1, POMC, MAP2K6, CAPN3, WIPF1, SOCS3, CRP,
LGALS9, IL13, TNFRSF25, CXCR4, KITLG, MIR30E, RELA, IFNL3, KIR2DL2, HRAS, SLC2A4, F2RL2, MMP2, URGCP, ITGAV, LAG3, ABCB1, ICAM1, TRA, PON1, H2BC21, FADS1, CDKN1B, WARS1, MIR378A,
CD1C, MCM4, KIR2DL1, AKT1, CTNNB1, ESRRB, GSR, MCL1, CRYAB, TNF, MKNK1, IL21, CFTR, TIMP2, SMUG1, GSTT2, CASP1, ALOX5, FPR1, DDR2, CMAHP, GPR18, WT1, PTPRC, CERT1,
FCRL6, TP63, MBL2, CD99, C3, APOA1, BECN1, APOE, SIGLEC7, IRAK4, TNFSF9, GSTP1, CCL4, LALBA, SKP2, DPP4, PGR, APOBEC3G, ACTB, COL4A4, TNFSF14, BACE1, NCS1, PDCD1, IL7,
TRIB2, CD59, COPS8, SRY, TIE1, BCL2, NAT2, ITGAL

Set: natural
